hydralazine BOSS
Homo sapiens, Enrichr library DSigDB

Set type: genes related to a drug: targets, kinase assay hits, perturbation signatures and literature links
Resource: http://tanlab.ucdenver.edu/DSigDB/DSigDBv1.0/

Genes (22):
ACE, AGT, ALB, ATAD5, CYP1A2, CYP2C19, CYP2C9, CYP2D6, CYP3A4, DECR1, EHMT2, HBB, MPO, NPC1, NPHS1, NR3C2, PKM, RAB9A, SMN1, SMN2, THPO, UBE2K
